Organism: Homo sapiens
Source: Harmonizome dataset PFOCR Pathway Figure Associations 2023
Set type: pathway

Genes (7):
- AR (androgen receptor)
- BAD (BCL2 associated agonist of cell death)
- BRAF (B-Raf proto-oncogene, serine/threonine kinase)
- EGF (epidermal growth factor)
- IGF1R (insulin like growth factor 1 receptor)
- MTOR (mechanistic target of rapamycin kinase)
- PTEN (phosphatase and tensin homolog)

Gene set: PMC3004666__F1
Cetuximab in the treatment of colorectal cancer. (Pathway Figure Optical Character Recognition, )
Study: PMC3004666
Link: https://pfocr.wikipathways.org/figures/PMC3004666__F1.html
